Organism: Mus musculus
Source: Enrichr library KOMP2 Mouse Phenotypes 2022
Set type: genes associated with a phenotype
Resource: https://www.mousephenotype.org/

Genes (10):
Rhobtb1, Btbd3, Stk26, Mmp15, Wdhd1, Cfap161, Mogs, Fbxw9, Lamtor4, Fgf14

Gene list: Abnormal Thyroid Gland Morphology (MP:0000681)
